# autosomal recessive Robinow syndrome

Organism: Mus musculus
Source: Alliance of Genome Resources disease annotations
Evidence codes: IEA electronic annotation; TAS traceable author statement

A Robinow syndrome characterized by autosomal recessive inheritance of severe skeletal dysplasia characterized by dysmorphic facial features, including frontal bossing, hypertelorism, and broad nose, short-limbed dwarfism, vertebral segmentation, and genital hypoplasia that has material basis in homozygous or compound heterozygous mutations in the ROR2 gene on chromosome 9q22.

Associated genes (2):
- Prickle1 (prickle planar cell polarity protein 1): implicated, TAS (Prickle1<tm1Asw>) PMID:25190059; TAS PMID:25190059
- Ror2 (receptor tyrosine kinase-like orphan receptor 2): implicated, TAS (Ror2<tm1Ymi>) PMID:14745966; TAS (Ror2<tm1Anec>) PMID:18353862 | implicated via orthology, IEA based on ROR2 (Hsa)

Identifier: DOID:0060764
Synonyms: costovertebral segmentation defect-mesomelia syndrome; COSTOVERTEBRAL SEGMENTATION DEFECT WITH MESOMELIA; RRS
Parent terms: is a autosomal recessive disease; is a Robinow syndrome; is a Maxillofacial Abnormalities
